Dentin dysplasia type II
Homo sapiens, Orphanet rare diseases and associated genes

Dentin dysplasia type II (DD-II) is a rare mild form of dentin dysplasia (DD) characterized by normal tooth roots but abnormal primary dentition.

Identifier: ORPHA:99791
Parent terms: is a Dentin dysplasia

Associated genes (1):
- DSPP (dentin sialophosphoprotein): disease-causing germline mutation(s)
